vagal neural crest
Danio rerio, FishEnrichr library Phenotype GeneRIF Predicted zscore

Set type: genes predicted for the term from their co-expression with genes already linked to it

Genes (90):
ctnna1 rbmx hdac1 smarca4a vangl2 s1pr1 fbl smo ryk rad21a ctcf uhrf1 nucleolin smarcc1a dtl ddx39ab fzd7b ncapd2 noto wls mapk14a slc43a1a tp53 pnn aspm
id1 racgap1 barx1 gsc mtrex boc ccnd1 ssrp1a yap1 fzd7a ddx46 sox11b snu13b cdt1 znf503 akap12b selenoh ube2ib arf1 rac1a smad5 dvl2 pwp2h dlx5a dkc1
gspt1l pard6gb hcfc1a cdk2 ezh2 ror2 ybx1 actl6a dld etv4 mych epb41l5 elavl1a stm ajuba tbx16 prim1 tdgf1 nog2 ctnnb2 cnot8 cdc6 snai1a igf2bp1 fgfr1a
rrm2 gpc4 sae1 sox11a esco2 lfng pou5f3 cdc25b ttk ncaph rarab panx1a sall4 amotl2a asb11
